Organism: Homo sapiens
Source: ChEA3 tissue library, osteoblast
Content: genes co-expressed with the factor in samples of this tissue

Co-expressed genes (300):
FASTKD2 DHX8 TTC5 PRORP ARFGAP2 NCOA4 C3orf38 ZNF552 NHEJ1 ZNF35 AQR CCNT1 XPO5 KBTBD4 GTF3C3 ZNF551 UBR1 CAPRIN1 ZKSCAN4 ZDHHC13 VPS35 SHQ1 NUP98 WDR36 NUP133
RP11-55J15.2 CAND1 ASTE1 LINS1 ZNF57 IPO5 G3BP1 ALG10 FBXO38 ZNF678 KLRC1 TAF1B IFT70B RBM12 TTC27 CTNNA1 SPATA31H1 CDK17 ACTR8 MCPH1 METTL25 SPICE1 SETMAR ACO1 IPO11
GEMIN5 ANAPC1 ABHD17B ZNF823 ABCB7 RBM45 KAT5 ATL2 GLUD1 BLTP2 TRPC4AP ZSWIM3 TTC21B DDB1 UNC13B AC092835.2 TADA1 GTF3C4 MIER3 AFG3L2 COPB1 ATG7 PIK3R4 XPO4 TTI1
CRNKL1 USP5 VCP CCDC134 FOXN2 TOP3A LSG1 INSL4 TANGO6 GPATCH1 KPNA1 THADA TMEM62 RP11-145E5.5 FAF1 ZNF443 ERCC3 RP11-1415C14.3 ACACA RP11-111H13.1 ACTR5 MAPK14 NSFP1 ASB7 ZNF484
NCBP1 CDC40 LANCL2 PPP4R1 RBBP5 ZNF572 RAPGEF6 ATG16L1 MCTS2 NOL10 INTS4 SLC25A12 L3MBTL2 DHX9 ITCH LARS2 TEX10 SERBP1P6 ZNF8-ERVK3-1 ZNF845 ACLY PTDSS1 MTMR12 ZSCAN12 ANAPC5
FOCAD RP11-23J9.7 GDI2 TFIP11 ANKRD18EP COP1 ATR IL12RB2 SF3B3 ZNF14 ALG8 AMBRA1 ZBTB6 GFM1 COPA ZNF792 ADAT1 HEATR1 DLST BTD URB2 CTDSPL2 RP11-320L11.2 CHRM4 CLASP2
FBXL5 TRIM34 ACTR1A TGS1 LRPPRC XRCC5 DHX57 GTF3C2 ZNF132 CUL2 SMARCAD1 OPA1 FPR1 NUDT13 RP11-701H24.9 REC114 REPS1 ZW10 POLR2B XPNPEP1 ABCF2 RPS20P4 DCAF1 ZIK1 MFAP3
PP2D1 ZNF140 EIF5 USP15 AAR2 COX15 TAF2 GNL3L FASN INTS9 VIPAS39 RRN3P2 ZNF709 WDR75 MIPEP ZMYM1 FBXO7 LTN1 RP11-395G17.1 RMP64 GAPVD1 CLTC CEP97 NDUFS1 DNAJC19P5
RP11-677M14.6 CYSLTR2 DUS2 FASTKD3 CDC42 TOPORS ZSCAN31 TRIM32 ANXA7 TLCD4-RWDD3 NSUN3 AFTPH POLR1B SLC71A1 FBXO34 PSMD1 EXOC8 RP11-454L9.2 LRRTM2 DYNC1I2 ZNF587B H3-7 ZNF79 FANCC RDM1
OTULIN COPG2 MTREX TOMM70 CMTM6 PKM WDCP DDX31 ZNF184 CNOT2 FBXO28 ZNF649 PCCB DEFA9P WRN RNGTT ZNF304 ZBTB33 RANBP6 MRPS31P4 INVS TESK2 ZNF887P EAF1 RP11-50E11.2
ZXDA MRPS27 RP11-631M6.2 PSMD5 SNAI3 ZNF510 ZBTB32 SEC22A ZNF410 ACOX3 ARFGEF2 LMAN2L GFM2 ZNF416 ZNF613 GJD4 RP11-184I16.3 RP11-12J10.3 GCN1 HACL1 TINF2 PLEKHF2 NSF ZNF136 KLHL8
KDM5A ZNF627 NONO TPP2 OSBP2 SMG8 ANKRD61 RHOA RP11-568G11.4 AGTPBP1 UTP20 MTCO1P19 CTD-2547E10.6 MMS19 MLH1 SLC35F4 FSIP1 SLFN11 MORC3 NAA35 RP11-271C24.3 EDRF1 XRN2 SLC39A9 HMGB3P17

Transcription factor: ZNF799 (zinc finger protein 799)
